int1DL(WBbt:0004361)
Caenorhabditis elegans, WormEnrichr library Anatomic Associations WormBase 2018

Set type: genes associated with an anatomical structure

Genes (9):
- elt-2 (Transcription factor elt-2)
- F53H8.3 (Major facilitator superfamily (MFS) profile domain-containing protein)
- K04F10.2 (Protein KATNIP homolog)
- mir-240 (ncRNA)
- mir-786 (ncRNA)
- nhr-178 (Nuclear Hormone Receptor family)
- nhr-79 (Nuclear hormone receptor family member nhr-79;Nuclear receptor domain-containing protein)
- rpl-5 (Large ribosomal subunit protein uL18)
- srh-2 (G protein-coupled receptor;Serpentine Receptor, class H)
